Organism: Mus musculus
Source: miEAA, GO Annotations indirect mature

microRNAs (2):
- mmu-miR-124-3p
- mmu-miR-758-3p

microRNA set: auditory receptor cell morphogenesis (GO:0002093)
